tRNA stabilization
Rattus norvegicus, Gene Ontology annotations

Prevention of degradation of tRNA molecules.

Identifier: GO:0036416
Parent terms: is a regulation of tRNA stability; is a RNA stabilization; is a negative regulation of tRNA catabolic process
Aspect: biological process
Evidence codes: IEA electronic annotation; ISO sequence orthology; ISS sequence or structural similarity

Genes annotated directly (5):
- Mettl1 (methyltransferase 1, tRNA methylguanosine): involved in, IEA; ISO
- Trdmt1 (tRNA aspartic acid methyltransferase 1): involved in, ISS; ISO
- Rnh1 (ribonuclease/angiogenin inhibitor 1): involved in, ISO
- Slfn2 (schlafen family member 2): involved in, ISO
- Nsun2 (NOP2/Sun RNA methyltransferase 2): involved in, ISO
